Transcription factor: ZNF692 (zinc finger protein 692)
Species: Homo sapiens
Database: ChEA3 tissue library, urinary
Content: genes co-expressed with the factor in samples of this tissue

Co-expressed genes (300):
CDK5RAP3, MATCAP1, ACAP3, MAPK8IP3, CDK10, GTF2IRD1, WASH2P, CLASRP, LENG8, RHPN1, PCED1A, ATG4B, UCKL1, STK36, AC093838.4, GIGYF1, GABBR1, LPAR2, SCNN1D, SYNGAP1, FAM193B, DNM1, PLA2G4B, PABPC1L, FGF17,
RP4-669L17.8, FHIP2B, PILRB, CCNL2, AGER, CHKB, ANO8, HEXD, ULK1, AKAP8L, CPNE7, PACS2, CENPT, SPPL2B, C1orf159, PCSK4, HDAC10, ANKZF1, ATAT1, YJU2B, IZUMO4, CACNB3, GNB3, TBC1D3L, TNFRSF25,
MIB2, B4GALNT4, WASH7P, EBF4, ATXN7L2, CEP164, SCX, LCAT, FAM156B, DMPK, CDK11A, PTOV1, ZNF276, ARHGAP33, NLGN2, MAMDC4, RHOT2, TMEM259, PNKP, TAF1C, YJEFN3, SIN3B, APBB3, WASH3P, GPR173,
CLK2, SGSM3, PI4KAP2, IRF3, MZF1, NPIPA1, GRIPAP1, CYTH2, PRSS50, LRCH4, ADAMTS13, GLI4, MNMIP1, TAFAZZIN, CDH24, MEF2B, GGA1, GRIK5, WASH6P, CAPN10, ZNF335, PRKRIP1, UBALD1, RP11-231C14.4, CNTROB,
ZFYVE27, C20orf96, PCBP4, COL9A2, PPP1R12C, PABPN1, DLG4, FO538757.1, TSPOAP1, GPC2, EGFL8, MUS81, CBX8, PRRT2, EVL, PPOX, ARFGAP1, SNRNP70, GBA1LP, ADM5, RP13-608F4.5, SLC75A1, MAGED4B, TRIM45, CCDC154,
AC138969.4, CROCC, ATN1, RP11-793H13.10, HOXD9, NSUN5P2, TMEM175, ZNF517, ACIN1, MTSS2, SSBP4, CORO6, IP6K2, MAN2C1, GGT7, MUTYH, RP11-274B21.3, KAT2A, KLHL17, PIANP, DTX3, SGSM2, ATG16L2, HOXB5, SMARCD3,
RNF44, AP1G2, ATP13A1, PAX2, MXD3, CACNB1, LTBP4, WHRN, BGLAP, ABCA2, TSC2, GOLGA8A, AL513523.1, AL513523.2, SEMA4C, CRELD1, ZSCAN1, MEIS3, SIX5, NPEPL1, HMG20B, ZACN, NPIPA7, CHTF18, H2BW2,
PLXNA3, WDR6, PBX4, ADAMTS10, ARHGAP4, SPSB3, PIDD1, CRTC1, PLCG1, FBN3, NAT9, PHF1, AHSA2P, UNCX, INPPL1, MMP23B, SHC2, SRF, NPHP4, RBM6, REC8, THOC6, ZMIZ2, AUP1, TYK2,
RBCK1, QTRT1, LDB1, BRSK1, PYROXD2, ZNF496, ZSWIM4, PI4KAP1, RTEL1-TNFRSF6B, DXO, UNK, PLPPR3, PCDHGC3, IFT140, HOXC5, TRPM5, PLEKHG2, AC009336.19, HOXC6, RRP7BP, LEMD2, TTC31, TMEM94, NPIPB11, MIGA2,
KIFC2, NPDC1, EFS, TTLL3, SPACA6, RFNG, PAN2, LRRC4B, SEC31B, CEP131, SAXO4, BRAT1, SH3GL1P3, MAP2K7, PPP2R3B, ST6GALNAC4P1, CEACAM19, RP11-1212A22.4, PRR36, ZSCAN18, MBD6, AKAP17A, NPAS4, LMBR1L, DCAF15,
ADGRL1, TRMT1, AC083822.2, ZDHHC8, LAG3, MAPK15, CASP9, RPS20P33, HOOK2, SH3GLB2, PPIL2, GOLGA2P7, NAB2, CTD-2521M24.13, SHISA8, WASHC1, RP11-347C12.1, ANO9, STK11IP, TNK2, NFKB2, LRRC56, NISCH, COL11A2, UBXN11,
TOP3B, MIIP, ZFPM1, RPS15AP6, LRSAM1, HIP1R, MPP3, IQCN, AHDC1, DPH7, RFX1, MAMSTR, PTMS, CDRT4, SEMA3F, JUND, GDNF, SAP25, USP20, TMEM198B, RAB40C, SEMA6C, ETV4, LUC7L, WDR86
